Human astrovirus 7: curated Gene Ontology annotations
Source: UniProt-GOA
Evidence codes: ISS sequence or structural similarity

clathrin-dependent endocytosis of virus by host cell (biological process, GO:0075512)
- ORF2 (Capsid polyprotein VP90): involved in, ISS

T=3 icosahedral viral capsid (cellular component, GO:0039617)
- ORF2: located in, ISS

host extracellular region (cellular component, GO:0043655)
- ORF2: located in, ISS
